GO term: protein import into peroxisome matrix
Species: Caenorhabditis elegans
Database: Gene Ontology annotations
Description: The import of proteins into the peroxisomal matrix. A peroxisome targeting signal (PTS) binds to a soluble receptor protein in the cytosol, and the resulting complex then binds to a receptor protein in the peroxisome membrane and is imported. The cargo protein is then released into the peroxisome matrix.
Identifier: GO:0016558
Synonyms: peroxisome matrix protein import; protein transport to peroxisome matrix
Parent terms: is a peroxisomal membrane transport; is a protein transmembrane import into intracellular organelle; is a protein localization to peroxisome; is a establishment of protein localization to peroxisome
Child terms with annotated genes: protein import into peroxisome matrix, docking (3); protein import into peroxisome matrix, translocation (1)
Aspect: biological process
Evidence codes: IBA biological aspect of ancestor; IEA electronic annotation; IMP mutant phenotype

Genes annotated directly (3):
- prx-1 (Peroxisomal ATPase PEX1): involved in, IBA
- prx-5 (TPR_REGION domain-containing protein): involved in, IMP PMID:12665560
- prx-6 (Peroxisomal ATPase PEX1): involved in, IBA

Genes annotated directly: involved in, IEA (5):
- C32D5.11 (RING-type domain-containing protein)
- prx-2 (RING-type E3 ubiquitin transferase (cysteine targeting))
- prx-12 (Peroxisome assembly protein 12)
- prx-10 (Peroxisome biogenesis factor 10;Tryptophan--tRNA ligase, mitochondrial)
- lonp-2 (Lon protease homolog 2, peroxisomal)

Further genes annotated to more specific terms (2):
prx-13, prx-14
